Phenotype: abnormal regulatory T cell physiology
Species: Mus musculus
Database: Mouse Genome Informatics, Mammalian Phenotype annotations of single-gene genotypes
Description: any functional anomaly of the specialized subpopulation of T cells that act to suppress activation of the immune system and thus maintain immune system homeostasis and prevent pathological self-reactivity; these may include T cells that express the CD8 transmembrane glycoprotein (CD8-positive T cells), those that express CD4 and CD25 (CD4-positive, CD25-positive regulatory T cells or Tregs) and other T cell types that have suppressor function
Identifier: MP:0004946
Parent terms: is a abnormal T cell physiology

Genes whose perturbation gives this phenotype (26):
- 5730403I07Rik (RIKEN cDNA 5730403I07 gene): 5730403I07Rik<em8Gpt>/5730403I07Rik<em8Gpt> PMID:36038289
- Adcyap1 (adenylate cyclase activating polypeptide 1): Adcyap1<tm1Clw>/Adcyap1<tm1Clw> PMID:23500093
- Adgre1 (adhesion G protein-coupled receptor E1): Adgre1<tm1Stst>/Adgre1<tm1Stst> PMID:15883173
- Aire (autoimmune regulator): Aire<tm1Ptsn>/Aire<tm1Ptsn> PMID:21182094
- Ccl1 (C-C motif chemokine ligand 1): Ccl1<tm1Sman>/Ccl1<tm1Sman> PMID:18714025
- Cd247 (CD247 antigen): Cd247<tm2.1Lov>/Cd247<tm2.1Lov> PMID:22945921
- Cd274 (CD274 antigen): Cd274<tm1Lpc>/Cd274<tm1Lpc> PMID:21061440
- Cd28 (CD28 antigen): Cd28<tm1Mak>/Cd28<tm1Mak> PMID:23065717
- Cd3e (CD3 antigen, epsilon polypeptide): Cd3e<tm1Mal>/Cd3e<tm1Mal> PMID:12391195
- Ctla4 (cytotoxic T-lymphocyte-associated protein 4): Ctla4<tm1Shr>/Ctla4<tm1Shr> PMID:19188497
- Dtx1 (deltex 1, E3 ubiquitin ligase): Dtx1<tm1.2Mzl>/Dtx1<tm1.2Mzl> PMID:19592273
- Fgl2 (fibrinogen-like protein 2): Fgl2<tm1Pam>/Fgl2<tm1Pam> PMID:18097026
- Foxp3 (forkhead box P3): Foxp3<tm3Tch>/Y PMID:17273171
- Gpr15 (G protein-coupled receptor 15): Gpr15<tm1.1Litt>/Gpr15<tm1.1Litt> PMID:23661644
- Gpr174 (G protein-coupled receptor 174): Gpr174<tm1Cys>/Y PMID:26077720
- Ido2 (indoleamine 2,3-dioxygenase 2): Ido2<tm1.2Gcp>/Ido2<tm1.2Gcp> PMID:24402311
- Il10 (interleukin 10): Il10<tm1Cgn>/Il10<tm1Cgn> PMID:12391195
- Il2 (interleukin 2): Il2<tm1Hor>/Il2<tm1Hor> PMID:16227983
- Il2ra (interleukin 2 receptor, alpha chain): Il2ra<tm1Dw>/Il2ra<tm1Dw> PMID:12391195; Il2ra<M1J>/Il2ra<M1J> PMID:30560927
- Il9r (interleukin 9 receptor): Il9r<tm1Jcrd>/Il9r<tm1Jcrd> PMID:19433802
- Mir125a (microRNA 125a): Mir125a<tm1Smoc>/Mir125a<tm1Smoc> PMID:25963922
- Mir146 (microRNA 146): Mir146<tm1.1Bal>/Mir146<tm1.1Bal> PMID:20850013
- Rnf128 (ring finger protein 128): Rnf128<tm1Cdon>/Rnf128<tm1Cdon> PMID:20493730
- Rxra (retinoid X receptor alpha): Rxra<pke>/Rxra<pke> PMID:16259011
- Sell (selectin, lymphocyte): Sell<tm1Tft>/Sell<tm1Tft> PMID:17182566; Sell<tm2Tft>/Sell<tm2.1Tft> PMID:17182566
- Zap70 (zeta-chain (TCR) associated protein kinase): Zap70<tm2.1Weis>/Zap70<tm2.1Weis> PMID:19841086
